cortical actin cytoskeleton
Saccharomyces cerevisiae S288C, Gene Ontology annotations

The portion of the actin cytoskeleton, comprising filamentous actin and associated proteins, that lies just beneath the plasma membrane.

Identifier: GO:0030864
Parent terms: is a cortical cytoskeleton; part of actin cytoskeleton
Child terms with annotated genes: actomyosin contractile ring (21); actin cortical patch (59)
Aspect: cellular component
Evidence codes: IBA biological aspect of ancestor; IEA electronic annotation

Genes annotated directly (1):
- HOF1 (formin-binding protein HOF1): located in, IEA

Genes annotated directly: is active in, IBA (5):
AIP1, AIM7, CAP2, ABP1, SLA2

Further genes annotated to more specific terms (70):
- ACT1 (actin)
- AIM21 (Aim21p)
- AIM3 (Aim3p)
- APP1 (phosphatidate phosphatase APP1)
- ARC15 (Arc15p)
- ARC19 (Arc19p)
- ARC35 (Arc35p)
- ARC40 (Arc40p)
- ARK1 (serine/threonine protein kinase ARK1)
- ARP2 (actin-related protein 2)
- ARP3 (actin-related protein 3)
- BBC1 (Bbc1p)
- BNI1 (formin BNI1)
- BNR1 (formin BNR1)
- BSP1 (Bsp1p)
- BUD3 (Bud3p)
- BUD4 (Bud4p)
- BZZ1 (Bzz1p)
- CAP1 (Cap1p)
- CHC1 (clathrin heavy chain)
- CMD1 (calmodulin)
- COF1 (cofilin)
- CRN1 (coronin)
- CYK3 (Cyk3p)
- EDE1 (Ede1p)
- END3 (End3p)
- ENT4 (Ent4p)
- FKS1 (1,3-beta-D-glucan synthase)
- GRR1 (SCF ubiquitin ligase complex subunit GRR1)
- GTS1 (Gts1p)
- INN1 (Inn1p)
- INP51 (phosphoinositide 5-phosphatase INP51)
- INP52 (phosphatidylinositol-3-/phosphoinositide 5-phosphatase INP52)
- INP53 (phosphatidylinositol-3-/phosphoinositide 5-phosphatase INP53)
- IQG1 (Iqg1p)
- LAS17 (actin-binding protein LAS17)
- LDB17 (Ldb17p)
- LSB1 (Lsb1p)
- LSB3 (Lsb3p)
- LSB5 (Lsb5p)
- MLC1 (Mlc1p)
- MLC2 (Mlc2p)
- MYO1 (myosin 1)
- MYO3 (myosin 3)
- MYO5 (myosin 5)
- PAL1 (Pal1p)
- PAL2 (Pal2p)
- PAN1 (actin cytoskeleton-regulatory complex protein PAN1)
- PIN3 (Pin3p)
- PRK1 (serine/threonine protein kinase PRK1)
- RGD1 (GTPase-activating protein RGD1)
- RSP5 (NEDD4 family E3 ubiquitin-protein ligase)
- RVS161 (amphiphysin-like protein RVS161)
- RVS167 (amphiphysin)
- SAC6 (fimbrin)
- SCD5 (Scd5p)
- SCP1 (Scp1p)
- SLA1 (cytoskeletal protein-binding protein SLA1)
- SPA2 (Spa2p)
- SPH1 (Sph1p)
- SRV2 (adenylate cyclase-binding protein)
- SWF1 (palmitoyltransferase SWF1)
- TDA2 (Tda2p)
- TPM1 (tropomyosin TPM1)
- TPM2 (tropomyosin TPM2)
- VPS1 (dynamin-like GTPase VPS1)
- VRP1 (Vrp1p)
- YPP1 (Ypp1p)
- YSC84 (Ysc84p)
- ZIP1 (Zip1p)
